Organism: Gallus gallus
Source: Gene Ontology annotations
Aspect: biological process
Evidence codes: IEA electronic annotation; ISS sequence or structural similarity

Genes annotated directly (1):
- DNA2 (DNA replication helicase/nuclease 2): involved in, IEA; ISS

Further genes annotated to more specific terms (1):
- LIG1 (DNA ligase 1)

GO term: DNA replication, Okazaki fragment processing
The DNA metabolic process, occurring during lagging strand synthesis, by which RNA primers are removed from Okazaki fragments, the resulting gaps filled by DNA polymerization, and the ends ligated to form a continuous strand.
Identifier: GO:0033567
Parent terms: is a DNA metabolic process; part of lagging strand elongation
Child terms with annotated genes: Okazaki fragment processing involved in mitotic DNA replication (1)
